Organism: Drosophila melanogaster
Source: FlyBase phenotype annotations (phenotypic class, or the anatomical structure affected)

Genes whose perturbation gives this phenotype (1):
- Act57B (Actin 57B): Act57B<E84K> (third instar larval stage) PMID:25066865

Phenotype: ionotropic glutamate receptor complex
